Disease: myoglobinuria
Species: Homo sapiens
Database: Alliance of Genome Resources disease annotations
Description: A myopathy that is characterized by an increased urinary excretion of myoglobin.
Identifier: DOID:0080108
Synonyms: myoglobinurias
Parent terms: is a myopathy; is a Rhabdomyolysis
Evidence codes: IAGP association of genotype and phenotype; IEA electronic annotation

Associated genes (5):
- LPIN2 (lipin 2): implicated via orthology, IEA based on PAH1 (Sce)
- LPIN1 (lipin 1): implicated via orthology, IEA based on PAH1 (Sce) | implicated, IAGP
- PGAM2 (phosphoglycerate mutase 2): implicated, IAGP PMID:8447317
- LPIN3 (lipin 3): implicated via orthology, IEA based on PAH1 (Sce)
- GSR (glutathione-disulfide reductase): marker via orthology, IEA based on Gsr (Rno)
